Organism: Homo sapiens
Source: Harmonizome dataset GeneSigDB Published Gene Signatures
Set type: PubMedID
Association: gene-PubMedID associations by PubMedID of publication reporting gene signature
Measurement: association by data aggregation

Genes (560):
AASDHPPT, ABCC4, ACCSL, ACOT13, ACSBG2, ACTA2, ACTR1B, ACTR8, ACVR1B, ADGRB1, ADHFE1, ADPRH, AGPAT4, AHNAK, AKAP8L, AKAP9, AKTIP, AMPD3, ANAPC4, ANKRD23, ANKZF1, ANO9, ANP32E, ANXA4, ANXA9,
APOBEC1, APOBEC3B, APOC1, APOD, ARFGEF3, ARHGAP12, ARHGEF25, ARID1B, ARID2, ARL10, ARMC8, ASIC2, ASL, ASPG, ATP8B3, ATRNL1, ATXN3, B3GNT5, B4GALNT4, BAG2, BDH2, BHLHA15, BHLHE40, BIRC2, BMPR1A,
BNIP3L, BRI3BP, BRWD1, BST2, BTBD19, C2, C2CD5, CA13, CALM3, CALY, CAMK1, CAMSAP3, CASP2, CBFA2T2, CCDC138, CCDC18, CCDC50, CCDC61, CCDC68, CCDC88C, CCND1, CCNT2, CD9, CDC14B, CDC23,
CDC25C, CDC42, CDC42EP5, CDCA2, CDCA7L, CDK6, CDKN1B, CELF5, CENPK, CEP112, CEP43, CEP70, CERS2, CETN3, CFAP418, CFLAR, CGREF1, CHADL, CHD5, CHD6, CHD9, CLDN4, CLIC1, CLIP3, CMTM8,
CNN2, CNPY1, CNTD1, COLGALT1, COMMD1, COX6A2, CPSF6, CPT1B, CRAT, CRYZ, CRYZL1, CSNK1A1, CTNNAL1, CTPS2, CTSA, CUEDC1, CWF19L2, CYB5R1, CYP51A1, DAPP1, DCLK2, DCPH1, DCSTAMP, DCTN4, DCXR,
DDIT3, DDX46, DENND4B, DENND6A, DERL2, DIRAS1, DLEU7, DMAC2L, DMD, DNA2, DNAJC22, DNAJC6, DNASE1L1, DNMBP, DOCK1, DOCK5, DPP8, DPYS, DTD1, DTNA, DTX1, DTX4, ECH1, ECHS1, EFCAB11,
EFS, EGLN1, ELK3, EMP1, ENO2, EOGT, EPB41L4A, EPDR1, EPHB4, ERC2, ESRP2, EXOSC8, FABP3, FADS1, FAM162A, FAM199X, FAM216A, FAR1, FBXO3, FBXO43, FCHO1, FGF1, FHIP2A, FIGNL1, FIZ1,
FKBP3, FKBP7, FKBP9, FLOT2, FN1, FNDC4, FNIP1, FOXJ1, FRMD5, FUT9, FXYD6, GABARAP, GABBR1, GALNT6, GALNT9, GAPDH, GGT6, GJB3, GJB5, GLI1, GLIPR2, GLS2, GLYCTK, GNB4, GNG3,
GNPDA1, GOLM1, GPRASP1, GPX7, GRAMD1A, GRB10, GSR, GSTA4, GTF2I, HAS2, HAT1, HBP1, HIP1, HIPK3, HMG20A, HNF1A, HNRNPLL, HSD17B1, HSD3B7, IDH2, IFI30, IFNAR2, IFT122, IGDCC4, IGF1R,
IGFLR1, IKBIP, IL17B, IL18BP, IL23A, ILDR1, ING4, INHBB, INPPL1, INS, IP6K2, IRF6, IZUMO4, JAK3, KANK3, KAT2B, KAT8, KBTBD11, KCTD15, KDELR3, KDSR, KIF13A, KIF21B, KLF15, KLHDC2,
KLHL26, KMT2E, KNDC1, LDHB, LEFTY1, LHFPL4, LPAR2, LPAR6, LPIN1, LRIG2, LRRC3, LRRC31, LRRC34, LTB4R, LY6G6E, LY75, MACROH2A2, MAFF, MAGT1, MAP3K12, MAP4K4, MAP9, MAPKAPK3, MARF1, MASTL,
MATK, MB21D2, MBTD1, MCAM, MCF2L, MCOLN1, MDM4, METTL23, METTL27, MEX3A, MGARP, MGAT4B, MICU3, MID1, MIER1, MINDY1, MIPOL1, MKX, MLLT11, MLX, MMRN2, MOB3C, MOK, MOSPD2, MPZL2,
MST1, MTO1, MTUS1, MUTYH, MVB12B, MYB, MYNN, NAMPT, NARF, NBEAL1, NCAM1, NCAPD2, NCBP2, NDUFA13, NDUFS2, NEDD4, NEMP1, NENF, NEU1, NEUROD1, NF2, NFATC4, NFIB, NFKB1, NFYB,
NHLRC2, NHS, NIBAN3, NISCH, NKX6-3, NLRP6, NME3, NME4, NONO, NOS3, NR2F6, NR3C1, OBSL1, OCIAD2, OGT, OOEP, OSBPL1A, OXLD1, PABPN1, PACSIN3, PADI2, PATL2, PBX4, PCBP4, PCF11,
PCK2, PDCL2, PDK1, PERP, PGGHG, PGM2, PHIP, PIAS2, PIAS3, PIGA, PIK3IP1, PIMREG, PIP4P2, PITPNM1, PJA1, PKD2, PLA2G4B, PLEKHA2, PLEKHA7, PLXNB1, PNMA2, PNRC2, POGLUT1, POGLUT3, POLI,
POMK, PPFIA4, PPP1R3C, PPP2R3C, PPP2R5C, PRDM1, PRDX2, PRKAR1A, PROC, PRR15L, PRUNE1, PSIP1, PSMD4, PSRC1, PTBP2, PTCH1, PTGFRN, PTPRK, PTPRVP, QKI, QPRT, RAB11A, RAB31, RAB3IL1, RAD54B,
RCBTB1, RENBP, REV1, REXO2, RGS3, RILPL1, RIN1, RINL, RIT1, RLBP1, RNF13, RNF141, RNF170, RNF19A, RPL22, RPL9, RPRD2, RSBN1, RTKN, RTN2, S100A1, SACS, SAT2, SBF2, SCAPER,
SEPHS1, SEPTIN2, SF3B1, SFRP4, SFXN1, SGO1, SH3PXD2B, SHE, SIAH1, SIX5, SKA2, SLAIN2, SLC15A2, SLC1A3, SLC25A2, SLC25A36, SLC25A39, SLC34A3, SLC37A4, SLC38A1, SLC39A13, SLC4A7, SLC6A15, SLC9A8, SLIRP,
SMAD3, SMARCAL1, SMS, SNX21, SOCS2, SOS1, SPIDR, SPOCK2, SRC, SRGAP3, SRSF3, ST14, ST8SIA1, STAG1, STAM, STX3, SYCP3, SYNCRIP, SYNJ2, TAB1, TAGLN, TAMM41, TARDBP, TBL2, TCEAL9,
TDRP, TEKT1, TET2, TFCP2L1, THAP3, THTPA, TIA1, TIMP1, TLNRD1, TMCC2, TMEM106B, TMEM161A, TMEM186, TMEM258, TMEM260, TMEM39A, TMEM51, TMPO, TNNI3, TOM1L1, TOP2B, TPI1, TPM1, TPM4, TRAF3IP2,
TRAPPC6A, TRIM11, TRIM37, TRIM61, TRIM67, TRIML1, TRO, TRPM4, TTC14, TTC23, TTLL6, TTPA, TULP2, TYRO3, UAP1L1, UBL4A, UBXN11, UEVLD, USF2, USP46, UTY, VCAN, VLDLR, VPREB1, VPS13B,
VPS36, VPS37D, VPS54, VSIG10, VWA3B, WDR33, WDR35, WDR76, WSCD2, WWP1, YIPF6, YPEL1, ZBTB12, ZBTB34, ZBTB4, ZBTB5, ZC3H7A, ZCCHC8, ZDBF2, ZFP64, ZFTRAF1, ZMYND10, ZNF12, ZNF189, ZNF239,
ZNF420, ZNF48, ZNF569, ZNF606, ZNF627, ZNF655, ZNF704, ZNF780A, ZNF799, ZNF827

Set: 18614019-TableS4a
Study: PMID:18614019
Link: http://genesigdb.org/genesigdb/signaturedetail.jsp?signatureId=18614019-TableS4a
